Relations of Homo sapiens CCDC110 in curated interaction databases, through Pathway Commons

CCDC110 interacts with CAND1 (IntAct/BioGRID) [PMID 21145461]; CFTR (IntAct) [PMID 35156780]; CUL3 (IntAct/BioGRID) [PMID 21145461]; DEPTOR (IntAct/BioGRID) [PMID 25416956]; FADS2 (IntAct/BioGRID) [PMID 30021884]; SF3B2 (IntAct/BioGRID) [PMID 30021884]; TGFBRAP1 (BioGRID) [PMID 33961781]; XDH (IntAct/BioGRID) [PMID 28514442].